# anterior commissure

Organism: Danio rerio
Source: Alliance of Genome Resources curated wild-type expression
Aspect: zebrafish anatomy

Telencephalic white matter (commissure) which connects the two cerebral hemispheres across the midline.

Genes expressed here (31):
- agrp (agouti related neuropeptide): (Larval:Day 5, immunohistochemistry) PMID:31178320
- alcama (activated leukocyte cell adhesion molecule a): (Hatching:Long-pec, RNA in situ) PMID:16750657
- arxa (aristaless related homeobox a): (Larval:Day 5, RNA in situ) PMID:24127437
- cd276 (CD276 molecule): (Hatching:Pec-fin, immunohistochemistry) PMID:25490391
- cdh7a (cadherin 7a): (Pharyngula:Prim-5, RNA in situ) PMID:16774849
- celsr2 (cadherin, EGF LAG seven-pass G-type receptor 2): (Hatching:Long-pec, RNA in situ) PMID:35213071; (Pharyngula:Prim-15, RNA in situ) PMID:35213071
- cyfip2 (cytoplasmic FMR1 interacting protein 2): (Larval:Protruding-mouth, immunohistochemistry) PMID:29669291
- dlx5a (distal-less homeobox 5a): (Larval:Day 5, RNA in situ) PMID:24127437
- fignl1 (fidgetin like 1): (Hatching:Long-pec, immunohistochemistry) PMID:29535193
- flot1a (flotillin 1a): (Hatching:Pec-fin, RNA in situ) PMID:15690489; (Pharyngula:Prim-25, RNA in situ) PMID:15690489
- foxp2 (forkhead box P2): (Pharyngula:Prim-25, RNA in situ) PMID:16028276; (Hatching:Pec-fin, RNA in situ) PMID:16028276; 2 more
- gal (galanin and GMAP prepropeptide): (Larval:Days 7-13, immunohistochemistry) PMID:22522977
- gfap (glial fibrillary acidic protein): (Pharyngula:Prim-5, immunohistochemistry) PMID:23438515; (Pharyngula:Prim-25, immunohistochemistry) PMID:20806318
- her4.2 (hairy-related 4, tandem duplicate 2): (Larval:Protruding-mouth, RNA in situ) PMID:21688347
- isl1a (ISL LIM homeobox 1a): (Larval:Day 5, RNA in situ) PMID:24127437; (Pharyngula:Prim-5, RNA in situ) PMID:23361036
- kiss2 (kisspeptin 2): (Adult, immunohistochemistry) PMID:21325050
- kita (KIT proto-oncogene, receptor tyrosine kinase a): (Hatching:Pec-fin, immunohistochemistry) PMID:25490391
- mef2ca (myocyte enhancer factor 2ca): (Pharyngula:Prim-5, RNA in situ) PMID:20652955
- mef2cb (myocyte enhancer factor 2cb): (Larval:Protruding-mouth, RNA in situ) PMID:20652955; (Pharyngula:Prim-5, RNA in situ) PMID:20652955
- ncam2b (neural cell adhesion molecule 2b): (Hatching:Pec-fin, immunohistochemistry) PMID:25490391; (Pharyngula:Prim-15, RNA in situ) PMID:25490391
- ppp3r1b (protein phosphatase 3 (formerly 2B), regulatory s1ubunit B, alpha isoform, b): (Pharyngula:Prim-5, RNA in situ) PMID:20652955
- rln1 (relaxin 1): (Larval:Day 4, RNA in situ) PMID:22671140
- robo1 (roundabout, axon guidance receptor, homolog 1 (Drosophila)): (Pharyngula:Prim-15, immunohistochemistry) PMID:25490391
- sema4c (sema domain, immunoglobulin domain (Ig), transmembrane domain (TM) and short cytoplasmic domain, (semaphorin) 4C): (Hatching:Pec-fin, immunohistochemistry) PMID:25490391
- tanc2a (tetratricopeptide repeat, ankyrin repeat and coiled-coil containing 2a): (Pharyngula:Prim-15, RNA in situ) PMID:36534563
- tanc2b (tetratricopeptide repeat, ankyrin repeat and coiled-coil containing 2b): (Pharyngula:Prim-15, RNA in situ) PMID:36534563
- th (tyrosine hydroxylase): (Larval:Protruding-mouth, immunohistochemistry) PMID:20017210
- tmem59l (transmembrane protein 59-like): (Pharyngula:Prim-5, RNA in situ) PMID:24513284
- ucn1 (urocortin 1): (Hatching:Long-pec, RNA in situ) PMID:20533356
- ucn3l (urocortin 3, like): (Hatching:Long-pec, RNA in situ) PMID:20533356
- zic2a (zic family member 2 (odd-paired homolog, Drosophila), a): (Pharyngula:Prim-5, RNA in situ) PMID:18248235

Identifier: ZFA:0001108
Synonyms: commissura anterior; commissura rostral; rostral commissure
Parent terms: is a telencephalic white matter
